Organism: Rattus norvegicus
Source: Reactome, Enrichment Map gene sets
Note: members projected from human orthologs

Genes (17):
Adprm, Dnph1, Gda, Itpa, Nt5c, Nt5c1a, Nt5c1b, Nt5c2, Nt5e, Nudt1, Nudt15, Nudt16, Nudt18, Nudt5, Nudt9, Pnp, Xdh

Pathway: Purine catabolism
Identifier: 10183991
